mucopolysaccharidosis Ih
Rattus norvegicus, Alliance of Genome Resources disease annotations

A mucopolysaccharidosis I characterized by a severe phenotype that includes dysostosis multiplex, cognitive impairment, heart disease, respiratory problems, corneal clouding, hepatosplenomegaly, coarse facies and reduced life expectancy that has material basis in homozygous or compound heterozygous mutation in the IDUA gene on chromosome 4p16.3.

Identifier: DOID:0111390
Synonyms: dysostosis multiplex; dysostosis multiplex syndrome; Gargoylism; Gargoylisms; Hurler's Disease; Hurler's Syndrome
Parent terms: is a autosomal recessive disease; is a mucopolysaccharidosis I
Evidence codes: IEA electronic annotation

Associated genes (1):
- Idua (alpha-L-iduronidase): implicated via orthology, IEA based on IDUA (Hsa)
